Phenotype: cell cycle progression in S phase: abnormal (methyl methanesulfonate)
Species: Saccharomyces cerevisiae S288C
Database: Saccharomyces Genome Database phenotype annotations
Parent terms: is a cell cycle progression in S phase: abnormal

Genes whose perturbation gives this phenotype (1):
- RFC4 (replication factor C subunit 4): unspecified, classical genetics, methyl methanesulfonate (MMS) treated mutant cells progressed through S phase faster than wild type PMID:11340166
